# TG(22:0/22:5(7Z,10Z,13Z,16Z,19Z)/20:5(5Z,8Z,11Z,14Z,17Z))

Organism: Homo sapiens
Source: Harmonizome dataset HMDB Metabolites of Enzymes
Set type: metabolite
Association: protein-metabolite associations by manual literature curation
Measurement: association by literature curation

Genes (34):
APOA1, APOA4, APOA5, APOB, APOC3, APOE, CD36, CEL, CES1, CETP, CPT1A, CPT1B, CPT2, DGAT1, DGAT2, LIPA, LIPC, LIPE, LIPF, LIPG, LPL, MGLL, MOGAT1, MOGAT2, MOGAT3,
MTTP, P4HB, PLB1, PNLIP, PNLIPRP1, PNLIPRP2, PNPLA3, PNPLA4, SLC27A1

Link: http://www.hmdb.ca/metabolites/HMDB46952
